# hsa-miR-4309

Organism: Homo sapiens
Source: Harmonizome dataset TargetScan Predicted Conserved microRNA Targets
Set type: microRNA
Association: target gene-microRNA associations predicted using conserved miRNA seed sequences
Measurement: association by computational motif search

Genes (133):
- ZNRF3 (zinc and ring finger 3)
- ARHGAP42 (Rho GTPase activating protein 42)
- ST8SIA1 (ST8 alpha-N-acetyl-neuraminide alpha-2,8-sialyltransferase 1)
- IGDCC3 (immunoglobulin superfamily DCC subclass member 3)
- KDM5B (lysine demethylase 5B)
- SSR2 (signal sequence receptor subunit 2)
- IL12RB2 (interleukin 12 receptor subunit beta 2)
- DPP4 (dipeptidyl peptidase 4)
- XPR1 (xenotropic and polytropic retrovirus receptor 1)
- WIPF2 (WAS/WASL interacting protein family member 2)
- ARGFX (arginine-fifty homeobox)
- ZNF654 (zinc finger protein 654)
- HIF1AN (hypoxia inducible factor 1 subunit alpha inhibitor)
- BHMT2 (betaine--homocysteine S-methyltransferase 2)
- GATA4 (GATA binding protein 4)
- GCC1 (GRIP and coiled-coil domain containing 1)
- DCAF15 (DDB1 and CUL4 associated factor 15)
- SRSF1 (serine and arginine rich splicing factor 1)
- ZNF319 (zinc finger protein 319)
- ADAR (adenosine deaminase RNA specific)
- HOXA5 (homeobox A5)
- MAP3K20 (mitogen-activated protein kinase kinase kinase 20)
- CSNK1D (casein kinase 1 delta)
- ZHX2 (zinc fingers and homeoboxes 2)
- TMEM245 (transmembrane protein 245)
- PGAP3 (post-GPI attachment to proteins phospholipase 3)
- AKIRIN1 (akirin 1)
- IER5L (immediate early response 5 like)
- SLC26A6 (solute carrier family 26 member 6)
- NR2F1 (nuclear receptor subfamily 2 group F member 1)
- GRIA2 (glutamate ionotropic receptor AMPA type subunit 2)
- PPM1A (protein phosphatase, Mg2+/Mn2+ dependent 1A)
- NLGN2 (neuroligin 2)
- TXLNG (taxilin gamma)
- WTAP (WT1 associated protein)
- PMP22 (peripheral myelin protein 22)
- GPR156 (G protein-coupled receptor 156)
- ZNF607 (zinc finger protein 607)
- ZNF148 (zinc finger protein 148)
- HMG20A (high mobility group 20A)
- MAGIX (MAGI family member, X-linked)
- VNN1 (vanin 1)
- IER5 (immediate early response 5)
- LMO4 (LIM domain only 4)
- KCNJ16 (potassium inwardly rectifying channel subfamily J member 16)
- ATP2A2 (ATPase sarcoplasmic/endoplasmic reticulum Ca2+ transporting 2)
- KAT14 (lysine acetyltransferase 14)
- SLC35F1 (solute carrier family 35 member F1)
- CALCR (calcitonin receptor)
- BRD4 (bromodomain containing 4)
- RORA (RAR related orphan receptor A)
- TMEM260 (transmembrane protein 260)
- MARK2 (microtubule affinity regulating kinase 2)
- EZR (ezrin)
- IPO5 (importin 5)
- ACOT13 (acyl-CoA thioesterase 13)
- ILF3 (interleukin enhancer binding factor 3)
- NCMAP (non-compact myelin associated protein)
- ADAM10 (ADAM metallopeptidase domain 10)
- HS2ST1 (heparan sulfate 2-O-sulfotransferase 1)
- SMIM11 (small integral membrane protein 11)
- POU6F1 (POU class 6 homeobox 1)
- ZSCAN32 (zinc finger and SCAN domain containing 32)
- COL4A6 (collagen type IV alpha 6 chain)
- ZKSCAN8 (zinc finger with KRAB and SCAN domains 8)
- PAF1 (PAF1 component of Paf1/RNA polymerase II complex)
- PDE4D (phosphodiesterase 4D)
- OCLN (occludin)
- EDA (ectodysplasin A)
- HIF3A (hypoxia inducible factor 3 subunit alpha)
- TGIF2 (TGFB induced factor homeobox 2)
- SMG5 (SMG5 nonsense mediated mRNA decay factor)
- KREMEN1 (kringle containing transmembrane protein 1)
- KIAA1549L (KIAA1549 like)
- MCL1 (MCL1 apoptosis regulator, BCL2 family member)
- SLC25A34 (solute carrier family 25 member 34)
- CYTH1 (cytohesin 1)
- ADCY5 (adenylate cyclase 5)
- PIAS3 (protein inhibitor of activated STAT 3)
- IRF2 (interferon regulatory factor 2)
- MIPOL1 (mirror-image polydactyly 1)
- AGAP3 (ArfGAP with GTPase domain, ankyrin repeat and PH domain 3)
- RNF38 (ring finger protein 38)
- BAGE4 (BAGE family member 4)
- CSRNP3 (cysteine and serine rich nuclear protein 3)
- BAGE5 (BAGE family member 5)
- TP53INP1 (tumor protein p53 inducible nuclear protein 1)
- MXD3 (MAX dimerization protein 3)
- ARL5B (ARF like GTPase 5B)
- OLA1 (Obg like ATPase 1)
- ATP1B4 (ATPase Na+/K+ transporting family member beta 4)
- SNX18 (sorting nexin 18)
- TTBK1 (tau tubulin kinase 1)
- HES7 (hes family bHLH transcription factor 7)
- PCBP4 (poly(rC) binding protein 4)
- GDAP2 (ganglioside induced differentiation associated protein 2)
- ESRP1 (epithelial splicing regulatory protein 1)
- NYNRIN (NYN domain and retroviral integrase containing)
- BAGE2 (BAGE family member 2 (pseudogene))
- BAGE3 (BAGE family member 3)
- SMIM43 (small integral membrane protein 43)
- ZNF740 (zinc finger protein 740)
- GDPD5 (glycerophosphodiester phosphodiesterase domain containing 5)
- PREPL (prolyl endopeptidase like)
- ESRRA (estrogen related receptor alpha)
- NOL4L (nucleolar protein 4 like)
- PHC2 (polyhomeotic homolog 2)
- RGS7BP (regulator of G protein signaling 7 binding protein)
- CRTAP (cartilage associated protein)
- ARHGAP26 (Rho GTPase activating protein 26)
- GNG2 (G protein subunit gamma 2)
- SMPD3 (sphingomyelin phosphodiesterase 3)
- NFATC3 (nuclear factor of activated T cells 3)
- PDK3 (pyruvate dehydrogenase kinase 3)
- MICU3 (mitochondrial calcium uptake 3)
- NMT1 (N-myristoyltransferase 1)
- TBC1D22B (TBC1 domain family member 22B)
- CBL (Cbl proto-oncogene)
- KIAA0930 (KIAA0930)
- CC2D1B (coiled-coil and C2 domain containing 1B)
- DSTYK (dual serine/threonine and tyrosine protein kinase)
- TSPAN33 (tetraspanin 33)
- SLC35E1 (solute carrier family 35 member E1)
- ONECUT2 (one cut homeobox 2)
- CTDSPL (CTD small phosphatase like)
- SP3 (Sp3 transcription factor)
- ANKRD52 (ankyrin repeat domain 52)
- PEG10 (paternally expressed 10)
- MLLT6 (MLLT6, PHD finger containing)
- RUNX1T1 (RUNX1 partner transcriptional co-repressor 1)
- IGF1R (insulin like growth factor 1 receptor)
- VPS53 (VPS53 subunit of GARP complex)
- SH3TC2 (SH3 domain and tetratricopeptide repeats 2)

Link: http://www.targetscan.org/cgi-bin/targetscan/vert_70/targetscan.cgi?mirg=hsa-miR-4309
